microRNA: gga-miR-2184a-3p
Species: Gallus gallus
Database: miRDB v6.0
Method: targets predicted by MirTarget, scored from 50 to 100; a score above 80 is most likely real

Predicted targets, score 80 to 90 (27):
RWDD1, DENND6A, VSTM2A, MEF2A, DLG1, PI4K2B, PCGF3, TAB2, SLC9A9, MEAF6, IGFBP1, LAMB3, UAP1L1, LOC420770, SLC1A2, CDH8, MYH9, NICOL1, INO80, TMEM271, SDCBP, ADAMTS19, ATP5S, CTCF, ADGRA3,
DIAPH3, RASGEF1A

Predicted targets, score 90 to 100 (8):
ACYP2, ATP2A2, NRG1, ZC3H12C, PXMP4, CLINT1, NUDT6, SSBP2

Transcript models since retired from RefSeq, score 80 or more (17):
XM_004935601, XM_004943320, XM_004943321, XM_004943322, XM_004949695, XM_015279477, XM_015279485, XM_015280483, XM_015280485, XM_015280609, XM_015284275, XM_015289637, XM_015291610, XM_015291611, XM_015291612, XM_015291613, XM_422021
